Compound: BUFROLIN
Species: Homo sapiens
Database: Probes & Drugs

Targets (5):
- GPR35 (G protein-coupled receptor 35): biochemical pActivity 7.89; cellular pActivity 7.89
- PDE1A (phosphodiesterase 1A): biochemical pActivity 4.8
- PDE1B (phosphodiesterase 1B): biochemical pActivity 4.8
- PDE1C (phosphodiesterase 1C): biochemical pActivity 4.8
- PDE2A (phosphodiesterase 2A): biochemical pActivity 4.1
